Gene set: TG(20:2n6/22:1(13Z)/22:4(7Z,10Z,13Z,16Z))
Species: Homo sapiens
Database: Harmonizome dataset HMDB Metabolites of Enzymes
Link: http://www.hmdb.ca/metabolites/HMDB53437
Set type: metabolite
Association: protein-metabolite associations by manual literature curation
Measurement: association by literature curation

Genes (34):
- APOA1 (apolipoprotein A1)
- APOA4 (apolipoprotein A4)
- APOA5 (apolipoprotein A5)
- APOB (apolipoprotein B)
- APOC3 (apolipoprotein C3)
- APOE (apolipoprotein E)
- CD36 (CD36 molecule (CD36 blood group))
- CEL (carboxyl ester lipase)
- CES1 (carboxylesterase 1)
- CETP (cholesteryl ester transfer protein)
- CPT1A (carnitine palmitoyltransferase 1A)
- CPT1B (carnitine palmitoyltransferase 1B)
- CPT2 (carnitine palmitoyltransferase 2)
- DGAT1 (diacylglycerol O-acyltransferase 1)
- DGAT2 (diacylglycerol O-acyltransferase 2)
- LIPA (lipase A, lysosomal acid type)
- LIPC (lipase C, hepatic type)
- LIPE (lipase E, hormone sensitive type)
- LIPF (lipase F, gastric type)
- LIPG (lipase G, endothelial type)
- LPL (lipoprotein lipase)
- MGLL (monoglyceride lipase)
- MOGAT1 (monoacylglycerol O-acyltransferase 1)
- MOGAT2 (monoacylglycerol O-acyltransferase 2)
- MOGAT3 (monoacylglycerol O-acyltransferase 3)
- MTTP (microsomal triglyceride transfer protein)
- P4HB (prolyl 4-hydroxylase subunit beta)
- PLB1 (phospholipase B1)
- PNLIP (pancreatic lipase)
- PNLIPRP1 (pancreatic lipase related protein 1)
- PNLIPRP2 (pancreatic lipase related protein 2 (gene/pseudogene))
- PNPLA3 (patatin like domain 3, 1-acylglycerol-3-phosphate O-acyltransferase)
- PNPLA4 (patatin like domain 4, phospholipase and triacylglycerol lipase)
- SLC27A1 (solute carrier family 27 member 1)
